Organism: Xenopus laevis
Source: Alliance of Genome Resources disease annotations
Evidence codes: IEA electronic annotation

Associated genes (3):
- enpp1.L (ectonucleotide pyrophosphatase/phosphodiesterase 1 L homeolog): implicated via orthology, IEA based on ENPP1 (Hsa)
- bmp4.S (bone morphogenetic protein 4 S homeolog): implicated via orthology, IEA based on BMP4 (Hsa)
- bmp4.L (bone morphogenetic protein 4 L homeolog): implicated via orthology, IEA based on BMP4 (Hsa)

Disease: ossification of the posterior longitudinal ligament of spine
A connective tissue disease characterized by ectopic ossification of the posterior longitudinal spinal ligament resulting in spinal cord compression, myelopathy and hyperreflexia.
Identifier: DOID:0060887
Synonyms: OPLL
Parent terms: is a Ossification of Posterior Longitudinal Ligament
